# GOBP_ATP_TRANSPORT

Organism: Mus musculus
Source: MSigDB 2026.2.Mm, GO biological process

ATP transport

Members (22):
- Slc25a23 (solute carrier family 25 (mitochondrial carrier; phosphate carrier), member 23)
- P2rx7 (purinergic receptor P2X, ligand-gated ion channel, 7)
- Slc25a17 (solute carrier family 25 (mitochondrial carrier, peroxisomal membrane protein), member 17)
- Gja1 (gap junction protein, alpha 1)
- Panx1 (pannexin 1)
- Abcc6 (ATP-binding cassette, sub-family C member 6)
- Slc25a24 (solute carrier family 25 (mitochondrial carrier, phosphate carrier), member 24)
- Calhm1 (calcium homeostasis modulator 1)
- Slc25a25 (solute carrier family 25 (mitochondrial carrier, phosphate carrier), member 25)
- Slc25a31 (solute carrier family 25 (mitochondrial carrier; adenine nucleotide translocator), member 31)
- Slc17a9 (solute carrier family 17, member 9)
- Ank (progressive ankylosis)
- Slc25a42 (solute carrier family 25, member 42)
- Adcy10 (adenylate cyclase 10)
- Calhm2 (calcium homeostasis modulator family member 2)
- Slc25a5 (solute carrier family 25 (mitochondrial carrier, adenine nucleotide translocator), member 5)
- Slc25a41 (solute carrier family 25, member 41)
- Cd47 (CD47 antigen (Rh-related antigen, integrin-associated signal transducer))
- Slc35b1 (solute carrier family 35, member B1)
- Calhm6 (calcium homeostasis modulator family member 6)
- Slc25a4 (solute carrier family 25 (mitochondrial carrier, adenine nucleotide translocator), member 4)
- Calhm3 (calcium homeostasis modulator 3)

Exact source: GO:0015867
